Gene set: NOP14
Species: Homo sapiens
Database: Enrichr library BioPlex 2017
Set type: proteins that physically interact with the named protein or belong to its complex
Resource: http://bioplex.hms.harvard.edu/

Genes (11):
GPATCH4, SEC31A, ZNF324B, RRP8, BYSL, RPS14, H1-1, STX12, H1-4, STX7, ZNF414
